Organism: Homo sapiens
Source: Probes & Drugs

Targets (4):
- PKLR (pyruvate kinase L/R): biochemical pActivity 5.26
- GAA (alpha glucosidase): biochemical pActivity 5.25
- TP53 (tumor protein p53): biochemical pActivity 4.88
- MAPT (microtubule associated protein tau): biochemical pActivity 4.7

Compound: PD229313
